Organism: Xenopus tropicalis
Source: Gene Ontology annotations
Aspect: cellular component
Evidence codes: IBA biological aspect of ancestor; IEA electronic annotation

Genes annotated directly (2):
- eif2s1: part of, IBA
- LOC100491668: part of, IBA

Genes annotated directly: part of, IEA (13):
eif3a, eif3b, eif3c, eif3d, eif3e, eif3f, eif3g, eif3h, eif3i, eif3j, eif3k, eif3l, eif3m

GO term: eukaryotic 48S preinitiation complex
The protein-ribosome-tRNA complex that has just recognized the start codon of a capped mRNA. It is composed of the small ribosomal subunit, eukaryote initiation factors (eIF) eIF3 complex, eIF1, eIF1A, eIF2-GDP, eIF4 complex and initiatior-methionine-tRNA. Recognition of the start codon triggers downstream steps in the pathway, including eIF1 dissociation; Pi release from eIF2; and conversion to the closed, scanning-arrested conformation of the PIC.
Identifier: GO:0033290
Synonyms: eukaryotic 48S pre-initiation complex
Parent terms: is a cytosolic translation preinitiation complex
